Proprotein convertase subtilisin/kexin type 9 (PCSK9)
Therapeutic Target Database, successful target

Gene: PCSK9
Synonyms: Subtilisin/kexin-like protease PC9; Proprotein convertase 9; PC9; Neural apoptosis-regulated convertase 1; NARC1; NARC-1
Class: Peptidase
EC number: EC 3.4.21.-
Function: Crucial player in the regulation of plasma cholesterol homeostasis. Binds to low-density lipid receptor family members: low density lipoprotein receptor (LDLR), very low density lipoprotein receptor (VLDLR), apolipoprotein E receptor (LRP1/APOER) and apolipoprotein receptor 2 (LRP8/APOER2), and promotes their degradation in intracellular acidic compartments. Acts via a non-proteolytic mechanism to enhance the degradation of the hepatic LDLR through a clathrin LDLRAP1/ARH-mediated pathway. May prevent the recycling of LDLR from endosomes to the cell surface or direct it to lysosomes for degradation. Can induce ubiquitination of LDLR leading to its subsequent degradation. Inhibits intracellular degradation of APOB via the autophagosome/lysosome pathway in a LDLR-independent manner. Involved in the disposal of non-acetylated intermediates of BACE1 in the early secretory pathway. Inhibits epithelial Na(+) channel (ENaC)-mediated Na(+) absorption by reducing ENaC surface expression primarily by increasing its proteasomal degradation. Regulates neuronal apoptosis via modulation of LRP8/APOER2 levels and related anti-apoptotic signaling pathways.

Drugs by highest clinical status
Approved: REGN-727; Evolocumab
Phase 3: Bococizumab; PF-04950615; AMG 145 (modulator); LIB003
Phase 2: LY3015014; MK-0616
Phase 1: PCSK9 Adnectin (modulator); SPC5001 (inhibitor); AZD0780; NNC-0385-0434
Investigative: 1D05
